GO term: demethylmenaquinone methyltransferase activity
Species: Escherichia coli K-12
Database: Gene Ontology annotations
Description: Catalysis of the reaction: a 2-demethylmenaquinol + S-adenosyl-L-methionine = a menaquinol + H+ + S-adenosyl-L-homocysteine. Reaction substrates can have varying polyprenyl side chain length.
Identifier: GO:0043770
Parent terms: is a methyltransferase activity
Aspect: molecular function
Evidence codes: EXP inferred from experiment; IEA electronic annotation

Genes annotated directly (1):
- ubiE (bifunctional 2-octaprenyl-6-methoxy-1,4-benzoquinol methylase and demethylmenaquinone methyltransferase): enables, EXP PMID:9045837; IEA
